Organism: Staphylococcus aureus USA300
Source: iModulonDB, dataset staph_precise165
Method: independent component analysis of an RNA expression compendium
Expression variance explained: 0.50%

Member genes:
- manP (USA300HOU_RS14355): PTS mannose transporter subunit IIABC [Carbohydrate transport and metabolism]
- pmI (USA300HOU_RS14360): mannose-6-phosphate isomerase, class I [Carbohydrate transport and metabolism]

iModulon: ManR iModulon
Regulator: ManR
Function: Carbon Metabolism
Category: regulatory
Overlap with the known regulon: precision 100%, recall 100%
